microRNA set: TMEM126B
Species: Homo sapiens
Database: miEAA, miRTarBase mature

microRNAs (11):
hsa-miR-6845-3p, hsa-miR-34b-3p, hsa-miR-3690, hsa-miR-3201, hsa-miR-4791, hsa-miR-4254, hsa-miR-1306-5p, hsa-miR-6800-3p, hsa-miR-1976, hsa-miR-615-3p, hsa-miR-4424
